Relations of Homo sapiens ID4 in MSigDB transcription factor motif sets, through Pathway Commons

ID4 has its expression controlled by AHR; ATF2; BPTF; CEBPG; FOXJ1; FOXO4; HSF1; MAZ; MYB; NFIL3; POU2F1; RREB1; SP1; VDR; ZEB1.